TRAIP (Homo sapiens): relations recorded in curated interaction databases

TRAIP interacts with ADRM1 (HPRD) [PMID 16501559, 16906146]; ALOX15B (IntAct/BioGRID) [PMID 32296183]; APP (BioGRID) [PMID 21832049]; CEP19 (IntAct/BioGRID) [PMID 32296183]; CYLD (BIND/BioGRID/HPRD) [PMID 14676304]; DCAF15 (BioGRID) [PMID 31452512]; DDB1 (BioGRID) [PMID 27462463]; FANCD2 (BioGRID) [PMID 27462463]; FEN1 (BioGRID) [PMID 27462463]; FLII (BioGRID/HPRD) [PMID 9671805]; FYN (IntAct) [PMID 17474147]; GRB2 (IntAct) [PMID 17474147]; H2AX (BioGRID) [PMID 27462463, 30165463]; HAUS7 (HPRD) [PMID 11163772]; HNF4A (BIND) [PMID 14988562]; JPH3 (IntAct) [PMID 32814053]; LXN (IntAct/BioGRID) [PMID 32296183]; MAGEF1 (BioGRID) [PMID 25590999]; MAP3K7 (BioGRID) [PMID 27847407]; MAPRE2 (IntAct/BioGRID) [PMID 25416956, 31515488, 32296183]; MAPRE3 (IntAct/BioGRID) [PMID 32296183]; MCM2 (BioGRID) [PMID 27462463]; MCM3 (BioGRID) [PMID 27462463]; MCM4 (BioGRID) [PMID 27462463]; MCM5 (BioGRID) [PMID 27462463].
TRAIP interacts with MCM6 (BioGRID) [PMID 27462463]; MCM7 (BioGRID) [PMID 27462463]; MCMBP (BioGRID) [PMID 27462463]; MKI67 (BioGRID) [PMID 27462463]; NCK1 (IntAct) [PMID 17474147]; NCL (BioGRID) [PMID 27462463]; NME2 (BioGRID) [PMID 33961781]; PARP1 (BioGRID) [PMID 27462463]; PCNA (BioGRID) [PMID 26711499, 27462463]; PLCG1 (IntAct) [PMID 17474147]; POLE (BioGRID) [PMID 27462463]; POLH (BioGRID) [PMID 24553286]; POLK (BioGRID) [PMID 24553286]; POLR1C (IntAct/BioGRID) [PMID 32296183]; RAD21 (BioGRID) [PMID 22145905]; RAD50 (BioGRID) [PMID 27462463]; RCL1 (HPRD) [PMID 11163772]; RFC1 (BioGRID) [PMID 27462463]; RFC2 (BioGRID) [PMID 27462463]; RFC3 (BioGRID) [PMID 27462463]; RFC4 (BioGRID) [PMID 27462463]; RFC5 (BioGRID) [PMID 27462463]; RNF114 (IntAct/BioGRID) [PMID 22493164]; RNF20 (BioGRID) [PMID 26781088]; RNF4 (IntAct/BioGRID) [PMID 22493164].
TRAIP interacts with RNF40 (BioGRID) [PMID 26781088]; RPA2 (BioGRID) [PMID 30165463]; SERF2 (HPRD) [PMID 16906146]; SYK (BioGRID) [PMID 19151749]; TBK1 (BioGRID) [PMID 22945920]; TNFRSF1B (BioGRID/HPRD) [PMID 9104814]; TNFRSF8 (BioGRID/HPRD) [PMID 9104814]; TOP1 (BioGRID) [PMID 27462463]; TP53 (BioGRID) [PMID 27462463]; TRAF1 (BioGRID/HPRD) [PMID 9104814, 17544371]; TRAF2 (BioGRID/HPRD) [PMID 9104814, 17544371, 25716317, 30127245]; TRAF3 (BioGRID) [PMID 17544371, 22945920]; TRAF5 (BioGRID) [PMID 17544371]; TRAF6 (BioGRID) [PMID 17544371]; TRIM23 (IntAct/BioGRID) [PMID 22493164]; TRIM41 (IntAct/BioGRID) [PMID 22493164]; TSG101 (IntAct/BioGRID) [PMID 19549727]; UBE2D1 (BioGRID) [PMID 17544371]; UBE2D2 (BioGRID) [PMID 17544371]; UBE2D3 (BioGRID) [PMID 17544371]; UBE2H (IntAct/BioGRID) [PMID 19549727]; UBE2K (IntAct/BioGRID) [PMID 19549727, 32814053]; UBE2U (IntAct/BioGRID) [PMID 19690564]; UBE2Z (IntAct/BioGRID) [PMID 19549727]; UBOX5 (IntAct/BioGRID) [PMID 22493164].
TRAIP interacts with UIMC1 (BioGRID) [PMID 26781088, 34867056]; USP2 (BioGRID) [PMID 23105109]; USP7 (BioGRID) [PMID 27462463]; VPS50 (BioGRID) [PMID 33961781].